Organism: Homo sapiens
Source: Harmonizome dataset NURSA Protein-Protein Interactions
Set type: interacting protein
Association: protein-protein associations by co-occurrence of proteins in complexes recovered using IP-MS
Measurement: protein complex by immuno-precipitation followed by mass spectrometry

Genes (3):
HMG20B, KDM1A, DNAH2

Set: PHF21A
PHD finger protein 21A. The PHF21A gene encodes BHC80, a component of a BRAF35 (MIM 605535)/histone deacetylase (HDAC; see MIM 601241) complex (BHC) that mediates repression of neuron-specific genes through the cis-regulatory element known as repressor element-1 (RE1) or neural restrictive silencer (NRS) (Hakimi et al., 2002 [PubMed 12032298]).[supplied by OMIM, Nov 2010] (NCBI Entrez Gene Database, 51317)
Link: http://www.ncbi.nlm.nih.gov/gene/51317
